Organism: Homo sapiens
Source: Enrichr library Rummagene signatures
Set type: gene sets mined from supplementary tables of open-access papers
Resource: https://rummagene.com/

Labelled down (139):
- SMC5 (structural maintenance of chromosomes 5)
- PTBP2 (polypyrimidine tract binding protein 2)
- FLRT3 (fibronectin leucine rich transmembrane protein 3)
- PLSCR3 (phospholipid scramblase 3)
- KDM1A (lysine demethylase 1A)
- MIDEAS (mitotic deacetylase associated SANT domain protein)
- ZZZ3 (zinc finger ZZ-type containing 3)
- TET2 (tet methylcytosine dioxygenase 2)
- AUTS2 (activator of transcription and developmental regulator AUTS2)
- FAM120A (family with sequence similarity 120 member A)
- PRDM16 (PR/SET domain 16)
- FGFR1 (fibroblast growth factor receptor 1)
- ADAMTS19 (ADAM metallopeptidase with thrombospondin type 1 motif 19)
- IRX1 (iroquois homeobox 1)
- ABCE1 (ATP binding cassette subfamily E member 1)
- EIF2AK4 (eukaryotic translation initiation factor 2 alpha kinase 4)
- NIPA1 (NIPA magnesium transporter 1)
- KCNT2 (potassium sodium-activated channel subfamily T member 2)
- CHD3 (chromodomain helicase DNA binding protein 3)
- IMPACT (impact RWD domain protein)
- VAPA (VAMP associated protein A)
- BMP4 (bone morphogenetic protein 4)
- MEX3A (mex-3 RNA binding family member A)
- TAFA2 (TAFA chemokine like family member 2)
- KAT6B (lysine acetyltransferase 6B)
- EBF1 (EBF transcription factor 1)
- AKTIP (AKT interacting protein)
- PCGF3 (polycomb group ring finger 3)
- CTDSP1 (CTD small phosphatase 1)
- AGFG1 (ArfGAP with FG repeats 1)
- SH2D4B (SH2 domain containing 4B)
- SATB2 (SATB homeobox 2)
- FOXN3 (forkhead box N3)
- MYO1E (myosin IE)
- TSHZ3 (teashirt zinc finger homeobox 3)
- FEM1C (fem-1 homolog C)
- NREP (neuronal regeneration related protein)
- SH2D3C (SH2 domain containing 3C)
- PPP1R3A (protein phosphatase 1 regulatory subunit 3A)
- KLF11 (KLF transcription factor 11)
- CD83 (CD83 molecule)
- ETS1 (ETS proto-oncogene 1, transcription factor)
- MEF2C (myocyte enhancer factor 2C)
- NUP43 (nucleoporin 43)
- PAX6 (paired box 6)
- BBX (BBX high mobility group box domain containing)
- RAB1A (RAB1A, member RAS oncogene family)
- ATP7A (ATPase copper transporting alpha)
- PRDM8 (PR/SET domain 8)
- RARB (retinoic acid receptor beta)
- CADM2 (cell adhesion molecule 2)
- AMOT (angiomotin)
- RUNX2 (RUNX family transcription factor 2)
- DDX6 (DEAD-box helicase 6)
- UQCC1 (ubiquinol-cytochrome c reductase complex assembly factor 1)
- FGF7 (fibroblast growth factor 7)
- CPEB4 (cytoplasmic polyadenylation element binding protein 4)
- MED13 (mediator complex subunit 13)
- GPATCH8 (G-patch domain containing 8)
- EMP1 (epithelial membrane protein 1)
- BEND4 (BEN domain containing 4)
- YWHAQ (tyrosine 3-monooxygenase/tryptophan 5-monooxygenase activation protein theta)
- MAST1 (microtubule associated serine/threonine kinase 1)
- CA13 (carbonic anhydrase 13)
- ACAN (aggrecan)
- CRISPLD1 (cysteine rich secretory protein LCCL domain containing 1)
- SENP1 (SUMO specific peptidase 1)
- PKD2 (polycystin 2, transient receptor potential cation channel)
- MATN3 (matrilin 3)
- ZNF652 (zinc finger protein 652)
- SPOPL (speckle type BTB/POZ protein like)
- PTEN (phosphatase and tensin homolog)
- SLC6A1 (solute carrier family 6 member 1)
- MTMR6 (myotubularin related protein 6)
- NPR3 (natriuretic peptide receptor 3)
- CCND1 (cyclin D1)
- PARG (poly(ADP-ribose) glycohydrolase)
- GNG2 (G protein subunit gamma 2)
- GLIS3 (GLIS family zinc finger 3)
- ATRNL1 (attractin like 1)
- SNX9 (sorting nexin 9)
- FOXO3 (forkhead box O3)
- QRICH1 (glutamine rich 1)
- MAF (MAF bZIP transcription factor)
- NCKAP1 (NCK associated protein 1)
- ZFX (zinc finger protein X-linked)
- ARHGAP5 (Rho GTPase activating protein 5)
- MBNL2 (muscleblind like splicing regulator 2)
- FOXP2 (forkhead box P2)
- IKZF2 (IKAROS family zinc finger 2)
- TMEM127 (transmembrane protein 127)
- LAMC1 (laminin subunit gamma 1)
- PCSK6 (proprotein convertase subtilisin/kexin type 6)
- XK (X-linked Kx blood group antigen, Kell and VPS13A binding protein)
- PPM1F (protein phosphatase, Mg2+/Mn2+ dependent 1F)
- ZFHX4 (zinc finger homeobox 4)
- HMGB1 (high mobility group box 1)
- ADAMTS1 (ADAM metallopeptidase with thrombospondin type 1 motif 1)
- CASC3 (CASC3 exon junction complex subunit)
- HNRNPA0 (heterogeneous nuclear ribonucleoprotein A0)
- DLG3 (discs large MAGUK scaffold protein 3)
- MED13L (mediator complex subunit 13L)
- MYLIP (myosin regulatory light chain interacting protein)
- MED1 (mediator complex subunit 1)
- ZFPM2 (zinc finger protein, FOG family member 2)
- SMAP1 (small ArfGAP 1)
- LRRC2 (leucine rich repeat containing 2)
- HNRNPA3 (heterogeneous nuclear ribonucleoprotein A3)
- SUN1 (Sad1 and UNC84 domain containing 1)
- KLF3 (KLF transcription factor 3)
- HOXB3 (homeobox B3)
- SLC39A10 (solute carrier family 39 member 10)
- FNDC3A (fibronectin type III domain containing 3A)
- BDNF (brain derived neurotrophic factor)
- SLC1A1 (solute carrier family 1 member 1)
- RPS6KA3 (ribosomal protein S6 kinase A3)
- NFIB (nuclear factor I B)
- BCL11A (BCL11 transcription factor A)
- SOCS4 (suppressor of cytokine signaling 4)
- LRIG3 (leucine rich repeats and immunoglobulin like domains 3)
- NR3C2 (nuclear receptor subfamily 3 group C member 2)
- SLC9A2 (solute carrier family 9 member A2)
- CA5B (carbonic anhydrase 5B)
- STK39 (serine/threonine kinase 39)
- RBM39 (RNA binding motif protein 39)
- PDCD7 (programmed cell death 7)
- MTMR3 (myotubularin related protein 3)
- TIFAB (TIFA inhibitor)
- DLX6 (distal-less homeobox 6)
- ANKRD11 (ankyrin repeat domain 11)
- MAP3K20 (mitogen-activated protein kinase kinase kinase 20)
- ANKRD13C (ankyrin repeat domain 13C)
- TPH2 (tryptophan hydroxylase 2)
- GRHL1 (grainyhead like transcription factor 1)
- CELF6 (CUGBP Elav-like family member 6)
- PPP1CB (protein phosphatase 1 catalytic subunit beta)
- MAML3 (mastermind like transcriptional coactivator 3)
- PTCH1 (patched 1)
- LENG1 (leukocyte receptor cluster member 1)

Set: PMC2896697-425939.f1.xls-DOWN-hsa-mir-1259
Study: PMC2896697
